Organism: Arabidopsis thaliana
Source: miEAA, miRBase Seed family mature

microRNAs (1):
- ath-miR869.1

microRNA set: UUGGUUC
